# obsolete asparagine metabolic process

Organism: Xenopus tropicalis
Source: Gene Ontology annotations
Aspect: biological process
Evidence codes: IBA biological aspect of ancestor

OBSOLETE. The chemical reactions and pathways involving asparagine, 2-amino-3-carbamoylpropanoic acid.

Genes annotated directly (1):
- nit2 (nitrilase family member 2): involved in, IBA

Identifier: GO:0006528
Synonyms: asparagine metabolism
